Organism: Rattus norvegicus
Source: miEAA, GO Annotations indirect mature

microRNAs (5):
- rno-miR-181a-5p
- rno-miR-30a-5p
- rno-miR-30b-5p
- rno-miR-30c-5p
- rno-miR-34a-5p

microRNA set: entrainment of circadian clock by photoperiod (GO:0043153)
